# VAGINA

Organism: Homo sapiens
Source: Enrichr library TISSUES Experimental 2025
Set type: genes or proteins expressed in a tissue or cell type
Resource: https://tissues.jensenlab.org/Search

Genes (1298):
A2ML1, A4GALT, AACS, AAGAB, ABCA10, ABCA9, ABCB8, ABCB9, ABCE1, ABCG4, ABHD1, ACO2, ACOD1, ACTL6A, ACYP2, ADAMTS20, ADGRG3, ADGRG4, ADIG, ADM2, ADNP, ADRM1, AFAP1L1, AFF3, AGBL1,
AGBL2, AHDC1, AHNAK2, AKAP1, AKAP17A, AKAP8, ALAS2, ALDH4A1, ALG8, ALLC, ALYREF, ANAPC5, ANKAR, ANKRD11, ANKRD12, ANKRD30A, ANKRD33B, ANKRD49, ANP32A, ANXA1, ANXA9, AP1M1, APOO, APTX, AQP3,
ARCN1, ARGLU1, ARHGEF15, ARHGEF3, ARHGEF38, ARID1B, ARL13A, ARL6IP4, ARSD, ASAP2, ASCC3, ASTL, ATAD3A, ATAD3B, ATF7IP, ATG4B, ATP13A2, ATP5F1A, ATP5PF, ATP7A, ATPAF1, AUH, AXIN1, B3GLCT, BAG3,
BAG5, BARHL1, BARHL2, BAZ1A, BBC3, BCAT2, BCKDHA, BCL9L, BCLAF1, BHLHE23, BHLHE40, BICC1, BICRA, BICRAL, BIRC7, BLM, BLOC1S6, BLVRB, BNIPL, BRD7, BRF2, BRIX1, BTBD10, BTBD8, BUB1,
BUD13, BYSL, C1GALT1, C1QL2, C1QTNF1, C2CD4B, C4BPB, CABP1, CABP5, CACNA1E, CACNG5, CALHM3, CALHM6, CALML3, CAMLG, CAPN1, CAPN6, CAPRIN1, CARD8, CASP14, CASTOR2, CATSPERB, CBLL1, CBX8, CCAR1,
CCDC12, CCDC127, CCDC157, CCDC24, CCDC40, CCDC69, CCDC8, CCDC85B, CCDC88C, CCDC89, CCDC9B, CCNDBP1, CCNT2, CCR3, CCR9, CD9, CDC14A, CDCA2, CDCA7, CDH4, CDK12, CDK4, CDK9, CDKN1C, CDSN,
CDYL, CEBPB, CELF1, CELSR2, CEP20, CEP57, CEP72, CERT1, CES2, CETN3, CFAP157, CFDP1, CGREF1, CHCHD3, CHD1L, CHD4, CHD9, CHERP, CHI3L2, CHRNA5, CHTOP, CIAO3, CIB3, CITED2, CKAP5,
CKMT1B, CKS2, CLCA2, CLCN6, CLDN15, CLDND2, CLEC4D, CLOCK, CLYBL, CMAS, CMTM2, CNFN, CNOT12, CNOT4, CNTD1, CNTN4, CNTROB, COA3, COA7, COL13A1, COLEC12, COPG1, COPS3, COPS5, COPS6,
COPS7B, COQ4, CORO1C, COX5B, COX6C, CPA5, CPSF2, CPSF6, CPSF7, CRABP1, CRABP2, CREB1, CREBBP, CREBL2, CRELD1, CRNN, CRY2, CS, CSNK1D, CSNK1G1, CSRNP3, CSTB, CSTF2, CTDSPL2, CTPS1,
CWC22, CWC25, CYB5B, CYSRT1, DALRD3, DAPL1, DBNL, DCC, DCHS2, DCP1B, DCPS, DCTN2, DDB2, DDIT4, DDX19A, DDX23, DDX39A, DDX47, DDX52, DDX56, DDX60, DEPDC7, DEXI, DGLUCY, DHTKD1,
DHX38, DHX9, DIRAS2, DISP3, DLG1, DLX4, DMAC2, DMRTA1, DMRTA2, DNAJB1, DNAJC21, DNAJC7, DNAJC9, DNPEP, DOK1, DPPA2, DQX1, DR1, DRICH1, DSC3, DSCC1, DSG1, DSTYK, DUSP15, DUSP18,
DUSP22, DVL1, DYM, DYNAP, DZIP1L, ECHS1, EDF1, EEF1AKMT3, EEF1D, EFCAB10, EFNB2, EFTUD2, EGR1, EID2, EIF1AX, EIF2S2, EIF3CL, EIF3G, EIF3J, EIF3K, EIF4A2, EIF4A3, EIF4B, EIF4G1, EIF6,
ELF3, ELP5, EMC3, EMC8, EMCN, EME1, EN1, ENAH, EPB41L1, EPG5, EPS8, EPS8L2, ERCC3, ERCC5, ERMP1, ESF1, ESPL1, ESR1, ESR2, ETV3, EVC2, EVI5L, EWSR1, EXOSC10, EXOSC3,
EYA2, FABP5, FAM120AOS, FAM131A, FAM162A, FAM186A, FAM193B, FAM50A, FAM53B, FAM9B, FANCE, FAR1, FARP2, FAT2, FBH1, FGFBP1, FGFBP2, FGFR1OP2, FIGN, FKBP5, FKBP8, FMNL2, FNBP4, FOS, FOSL1,
FRMPD4, FSTL4, FUBP1, FUBP3, FUS, FXR1, FXR2, FZD4, FZD6, FZD9, FZR1, G3BP1, GABPB1, GABRP, GALC, GALNT1, GALNT11, GANC, GAR1, GARIN6, GASK1A, GATA4, GATAD2B, GCC2, GCDH,
GCH1, GCNT7, GFOD1, GGN, GIPC2, GJA1, GJC3, GJD4, GLI2, GLS2, GLT6D1, GLTP, GLYATL2, GLYR1, GMNC, GNL3L, GNPTAB, GOLGB1, GOLPH3L, GORASP1, GPALPP1, GPATCH2, GPATCH8, GPD2, GPR135,
GPR139, GPR160, GPR173, GPR19, GPR27, GPRASP2, GRAMD2A, GRK7, GRM5, GSC2, GTF2B, GTF2E1, GTF2H1, GTF2I, GTF3C1, GTF3C6, GUCY2C, GVQW3, H1-0, H1-1, H1-2, H1-3, H1-4, H2AC12, H2BW2,
H3-3B, H3-4, H3-5, H3C13, H3C7, HACD1, HADH, HAL, HARS1, HAT1, HAUS1, HAUS6, HAUS8, HDAC2, HDAC9, HDGF, HDGFL2, HDHD5, HDX, HEATR9, HELZ, HEMK1, HEMK2, HENMT1, HESX1,
HEXIM1, HEY2, HINT2, HMG20A, HMGB1, HNRNPA2B1, HNRNPAB, HNRNPC, HNRNPD, HNRNPK, HNRNPL, HNRNPM, HNRNPU, HOXA4, HOXC10, HSD17B10, HSD17B12, HSF1, HSPA14, HSPA9, HSPB8, HSPBP1, HTATSF1, HTR1D, HTR1F,
HTRA1, IDH3B, IKZF2, IL36R, ILF2, ILF3, ILKAP, ILRUN, INIP, INO80E, INPP5F, INPPL1, INSRR, INTS12, INTS14, INTS8, IP6K2, IPO4, IRF2BP2, IRF2BPL, ISCA2, ISG20L2, ISOC2, ITGA11, ITIH5,
ITSN2, IVL, JDP2, JMY, JUN, JUND, KANK1, KANSL2, KARS1, KAT6A, KCNE1, KCNJ6, KCNJ8, KCNS2, KCTD20, KDM2A, KDM7A, KHDC3L, KHDRBS1, KHSRP, KIAA0753, KIAA1549, KIF14, KIF23, KIF25,
KIN, KLF16, KLF2, KLF3, KLF4, KLHL31, KLHL36, KLHL5, KNTC1, KRT1, KRT13, KRT19, KRT2, KRT36, KRT38, KRT40, KRT5, KRT6A, KRT6B, KRT6C, KRT75, KRT79, KRT83, KRT86, KRTDAP,
KTN1, KXD1, LAMP5, LAMTOR5, LANCL3, LARGE1, LARP4B, LDLRAD4, LEMD2, LEO1, LGI3, LHFPL3, LIMS1, LIN28A, LIN7C, LKAAEAR1, LLGL2, LMNA, LNP1, LOC102724428, LRFN2, LRIT3, LRPPRC, LRRC18, LRRC26,
LRRC37B, LRRC4C, LRRC61, LRRC73, LRRC8C, LRRFIP1, LSM14B, LTB4R2, LY6D, LYPD1, LYPD3, MACROD1, MAGED2, MAGEH1, MAML1, MAP10, MAP3K11, MAP3K4, MAP4, MAP7, MAPDA, MAPK8IP1, MARCHF10, MARCHF2, MBD5,
MBD6, MCCC1, MCF2, MCHR1, MCRS1, MDH2, MDM2, MDM4, MED15, MED19, MED4, MED8, MEF2D, MEGF10, MEPCE, MFSD6L, MICALL1, MLF1, MLLT6, MMAA, MMP26, MN1, MORF4L2, MOSPD3, MPHOSPH8,
MPHOSPH9, MPP7, MRE11, MROH1, MROH2A, MRPL1, MRPL16, MRPL45, MRPS11, MRPS22, MSANTD2, MSMP, MTA2, MTCH1, MTCL1, MTFR1L, MTMR12, MTMR2, MTREX, MVB12B, MX2, MXRA8, MYBBP1A, MYCBP, MYOG,
NAA25, NAE1, NAGK, NAP1L1, NCAPG2, NCOA1, NDFIP2, NDRG1, NDUFA3, NDUFA6, NDUFA8, NDUFAF4, NDUFB1, NDUFB5, NDUFB6, NDUFS4, NELFA, NEMP1, NEUROG2, NEUROG3, NFKBIB, NFKBID, NFYB, NHEJ1, NIP7,
NIPBL, NLRP11, NLRP2, NMNAT2, NMNAT3, NMT1, NOAZFP, NOL11, NOL7, NONO, NOP16, NOP53, NOP58, NPIPA2, NPIPA5, NPIPA8, NPIPA9, NPM1, NPM3, NPRL2, NR2F1, NR5A2, NRIP3, NSFL1C, NTN3,
NUAK2, NUDC, NUDT14, NUDT18, NUMB, NUP155, NUP50, NXF1, NYAP2, OAZ3, OBP2A, OCRL, OLA1, OR10Q1, OR1Q1, OR4C3, OR51T1, OR5T3, OR8K1, OSCP1, OTUD4, OTUD6A, OVCH1, OVOL1, OXER1,
PAFAH1B1, PAICS, PAK1IP1, PALB2, PAOX, PARD3B, PATL1, PCDH18, PCDHB12, PCDHB8, PCGF3, PCNP, PCSK4, PCYT1A, PDCL2, PDE11A, PDGFA, PDPN, PDPR, PDS5B, PDZD9, PDZRN3, PECR, PELO, PELP1,
PER3, PEX5, PFN1, PHACTR3, PHB1, PHF14, PHF2, PHF3, PHF5A, PI3, PIAS1, PIF1, PIH1D2, PIK3C2A, PITPNA, PITPNB, PITPNC1, PITX1, PIWIL3, PJA1, PKNOX2, PKP1, PKP3, PLA2G6, PLAAT4,
PLD4, PLRG1, PLSCR5, PMEPA1, PMPCA, PNKD, PNKP, PNN, PNPLA6, POLD1, POLD2, POLD3, POLR2B, POLR2H, POLR3B, POU2F1, POU3F4, PPIL2, PPM1G, PPP1R14B, PPP1R8, PPP2R3A, PPP2R5E, PPP4R1, PPWD1,
PQBP1, PRDM11, PRDM14, PRDM8, PRELID2, PRICKLE2, PRKX, PROM2, PRPF19, PRPF31, PRPF4, PRPF40A, PRPS1L1, PRR12, PSENEN, PSKH1, PSMB7, PSMC2, PSMC5, PSMD13, PSME3, PSME4, PTMS, PTPN2, PTPRD,
PTRHD1, PURG, PVRIG, PXT1, PYGO2, QRICH1, RAB22A, RAB2B, RAB3GAP2, RAB7A, RABL3, RAD21, RAD23A, RAET1E, RALY, RAMAC, RANGAP1, RAPGEF5, RASAL1, RASAL2, RASL11A, RAVER2, RB1, RBBP7, RBBP8NL,
RBCK1, RBL1, RBM10, RBM17, RBM18, RBM22, RBM26, RBM34, RBM42, RBM5, RBM8A, RBMS2, RBMXL1, RBP7, RER1, RESP18, RGL4, RGS19, RHBG, RHCG, RIC3, RIMKLA, RLIM, RMDN3, RMND5B,
RNF122, RNF13, RNF141, RNF19B, RNF214, RNF43, RNPEP, ROBO1, ROMO1, RP9, RPA3, RPAP1, RPAP3, RPL10A, RPL10L, RPL13A, RPL21, RPL23, RPL26, RPL27, RPL35, RPL36, RPL5, RPRD1A, RPS10,
RPS14, RPS16, RPS20, RPS25, RPS5, RPS6KB2, RPS7, RPSA, RPUSD4, RRN3, RRP1B, RRS1, RSL1D1, RSRC2, RTF1, RTP3, RTP4, RUVBL2, S100A11, S100A14, S100A7, S100A8, SAAL1, SAFB2, SALL1,
SAMD14, SAMD15, SAMHD1, SAP30BP, SARNP, SART3, SAXO5, SBNO1, SCAF8, SCAND1, SCARF1, SCD, SCEL, SCTR, SCUBE3, SEC13, SEC24D, SEL1L3, SELENON, SEMA6A, SENP1, SENP6, SENP7, SEPHS1, SEPTIN10,
SERBP1, SERINC5, SERPINB13, SERPINB3, SERPINB5, SERPINB8, SET, SETD1A, SETD4, SETDB2, SF3A1, SF3A2, SF3A3, SF3B2, SF3B3, SF3B6, SFSWAP, SGCA, SGMS1, SGO1, SH2B3, SH3D19, SHLD2, SHPRH, SKIC8,
SKIL, SLBP, SLC13A5, SLC17A3, SLC1A4, SLC25A12, SLC25A27, SLC25A30, SLC25A53, SLC26A11, SLC29A2, SLC30A9, SLC35A2, SLC37A1, SLC38A4, SLC39A9, SLC41A1, SLC46A3, SLC51B, SLC68A1, SLC6A7, SLC6A8, SLCO1B1, SLITRK6, SLX4IP,
SMARCAD1, SMARCC2, SMC5, SMCR8, SMG7, SMIM7, SMN2, SMOC1, SMTNL1, SMTNL2, SMYD3, SMYD4, SNAI1, SNAP47, SNN, SNRNP25, SNRNP35, SNRNP40, SNX1, SNX16, SNX18, SNX33, SON, SPAG7, SPATA9,
SPATS2L, SPINK5, SPTY2D1, SPX, SQSTM1, SREBF2, SRP19, SRP54, SRRM1, SRRM2, SRRT, SRSF1, SRSF11, SRSF2, SRSF6, SSBP2, SSMEM1, STAB1, STK26, STK33, STK40, STX8, SUCLG1, SUCLG2, SUGP1,
SUMO4, SUN2, SUPT6H, SUPT7L, SURF2, SURF6, SVBP, SWI5, SYF2, SYNCRIP, SYNRG, SYPL2, SYT5, SYT6, TAAR1, TACC2, TADA2B, TADA3, TAF15, TAF5, TALDO1, TARDBP, TATDN2, TBC1D13, TBCC,
TBK1, TBL1X, TBL1XR1, TCEA2, TCEA3, TDG, TDRD3, TDRP, TEAD4, TECR, TEDC2, TENT4A, TESC, TET2, TET3, TEX13B, TEX14, TEX9, TFCP2L1, TFDP1, TFDP2, TGM6, TGOLN2, THAP12, THOC2,
THOC3, THRAP3, THUMPD2, TIFA, TIGD4, TIMCC, TIMM10, TIMM29, TIMP3, TIPRL, TKT, TLE1, TLE3, TLK1, TLR9, TLX3, TM9SF3, TMA7, TMBIM1, TMC2, TMEM134, TMEM156, TMEM176B, TMEM184C, TMEM200A,
TMEM218, TMEM230, TMEM263, TMEM266, TMEM35B, TMEM88, TMEM9, TNFRSF11B, TNPO1, TOB1, TOMM20, TOMM22, TOMM6, TOP1MT, TOP2B, TOPBP1, TOPORS, TPST1, TPT1, TRA2B, TRABD, TRABD2A, TRAK2, TRAM1, TRAP1,
TRAPPC1, TRAPPC12, TRAPPC2L, TRAPPC3, TREML4, TRIM29, TRIM49C, TRIM67, TRIM7, TRIR, TRMT2A, TRPA1, TRPM7, TSHZ1, TSHZ3, TSPAN16, TSPAN6, TSR3, TTC31, TTF1, TUBGCP3, TULP2, TXLNA, U2AF1, U2AF1L4,
U2SURP, UBA2, UBE3B, UBQLN1, UBR2, UBTD1, UBTF, UBXN7, UCK1, UCN3, UNG, UQCRB, UQCRC1, UQCRFS1, URB1, USP20, USP44, USP47, USP6NL, USP9X, UTP11, UTP25, UTP3, VASP, VCF2,
VPS13B, VPS4B, VSX2, VWA2, WAPL, WBP1L, WBP4, WIZ, WNK1, WRAP73, XPA, XRCC4, XRCC6, XRN2, YAF2, YBX1, YJU2B, YTHDC1, YTHDF2, ZBTB10, ZBTB26, ZBTB35, ZBTB44, ZBTB45, ZBTB5,
ZBTB8A, ZC2HC1A, ZC3H15, ZC3H18, ZC3HAV1, ZCCHC17, ZCCHC8, ZCWPW2, ZDHHC12, ZDHHC23, ZFHX3, ZFHX4, ZFP28, ZFP36, ZFR, ZGPAT, ZKSCAN5, ZMYM2, ZMYM3, ZMYM5, ZNF106, ZNF165, ZNF169, ZNF18, ZNF185,
ZNF207, ZNF213, ZNF23, ZNF233, ZNF250, ZNF268, ZNF280A, ZNF280D, ZNF296, ZNF300, ZNF362, ZNF37A, ZNF384, ZNF428, ZNF44, ZNF470, ZNF48, ZNF514, ZNF518B, ZNF521, ZNF544, ZNF559, ZNF569, ZNF570, ZNF573,
ZNF579, ZNF593, ZNF618, ZNF628, ZNF646, ZNF66, ZNF668, ZNF669, ZNF677, ZNF687, ZNF695, ZNF707, ZNF75D, ZNF80, ZNF81, ZNF839, ZNF844, ZRANB2, ZSCAN2, ZSCAN20, ZSCAN22, ZSCAN29, ZSCAN30
